# negative regulation of positive chemotaxis

Organism: Gallus gallus
Source: Gene Ontology annotations
Aspect: biological process
Evidence codes: IEA electronic annotation

Any process that stops, prevents, or reduces the frequency, rate or extent of the directed movement of a motile cell or organism towards a higher concentration in a concentration gradient of a specific chemical.

Genes annotated directly (1):
- ANGPT2 (angiopoietin 2): involved in, IEA

Identifier: GO:0050928
Synonyms: down regulation of positive chemotaxis; down-regulation of positive chemotaxis; downregulation of positive chemotaxis
Parent terms: is a negative regulation of chemotaxis; is a regulation of positive chemotaxis
Regulates: negatively regulates positive chemotaxis
